microRNA set: IRF5
Species: Mus musculus
Database: miEAA, miRTarBase mature

microRNAs (1):
- mmu-miR-146b-5p
